# immunodeficiency 53

Organism: Mus musculus
Source: Alliance of Genome Resources disease annotations
Evidence codes: IEA electronic annotation

A combined T cell and B cell immunodeficiency characterized by recurrent upper and lower respiratory infections, increase in the CD4+ T cell to CD8+ T cell ratio, impaired T-cell proliferative responses to multiple antigens, and impaired ability to produce specific immunoglobulins that has material basis in homozygous or compound heterozygous mutation in the RELB gene on chromosome 19q13.32.

Associated genes (1):
- Relb (Relb proto-oncogene, NFKB subunit): implicated via orthology, IEA based on RELB (Hsa)

Identifier: DOID:0111992
Synonyms: IMD53
Parent terms: is a autosomal recessive disease; is a combined T cell and B cell immunodeficiency
